small facial motor nucleus
Mus musculus, Mouse Genome Informatics, Mammalian Phenotype annotations of single-gene genotypes

reduced size of the group of motor neurons residing in the pons that innervate the muscles of facial expression

Identifier: MP:0000910
Synonyms: decreased facial motor nucleus size; small motor nucleus, facial
Parent terms: is a abnormal facial motor nucleus morphology

Genes whose perturbation gives this phenotype (5):
- Cntfr (ciliary neurotrophic factor receptor): Cntfr<tm1Gdy>/Cntfr<tm1Gdy> PMID:7585948
- Hoxa1 (homeobox A1): Hoxa1<tm1Mrc>/Hoxa1<tm1Mrc> PMID:1346922
- Hoxb1 (homeobox B1): Hoxb1<tm1Mrc>/Hoxb1<tm1Mrc> PMID:8898234; Hoxb1<tm2Mrc>/Hoxb1<tm2Mrc> PMID:8898234
- Ntrk2 (neurotrophic tyrosine kinase, receptor, type 2): Ntrk2<tm1Bbd>/Ntrk2<tm1Bbd> PMID:8402890
- Phox2b (paired-like homeobox 2b): Phox2b<tm1(Phox2a)Mist>/Phox2b<tm1(Phox2a)Mist> PMID:16319924; Phox2b<tm1.1Heno>/Phox2b<+> PMID:22922260
